Organism: Mus musculus
Source: Gene Ontology annotations
Aspect: biological process
Evidence codes: ISO sequence orthology

Genes annotated directly (1):
- Kif3a (kinesin family member 3A): involved in, ISO

Further genes annotated to more specific terms (1):
Cfl1

GO term: positive regulation of establishment or maintenance of cell polarity regulating cell shape
Any process that activates or increases the frequency, rate or extent of establishment or maintenance of cell polarity regulating cell shape.
Identifier: GO:2000771
Parent terms: is a positive regulation of cellular process; is a regulation of establishment or maintenance of cell polarity regulating cell shape
Regulates: positively regulates establishment or maintenance of cell polarity regulating cell shape
Child terms with annotated genes: positive regulation of establishment of cell polarity regulating cell shape (1)
